Organism: Mus musculus
Source: miEAA, miRPathDB GO Biological process mature

microRNAs (20):
mmu-miR-130b-3p, mmu-miR-135a-5p, mmu-miR-135b-5p, mmu-miR-151-3p, mmu-miR-1931, mmu-miR-1a-3p, mmu-miR-206-3p, mmu-miR-290a-3p, mmu-miR-292a-3p, mmu-miR-378b, mmu-miR-463-3p, mmu-miR-467a-5p, mmu-miR-467b-5p, mmu-miR-467c-5p, mmu-miR-467d-5p, mmu-miR-467e-5p, mmu-miR-467h, mmu-miR-677-5p, mmu-miR-679-3p, mmu-miR-721

microRNA set: response to organic cyclic compound
